ZNF688 (zinc finger protein 688)
Homo sapiens, ChEA3 tissue library, hematopoietic

Content: genes co-expressed with the factor in samples of this tissue

Co-expressed genes (300):
CELF4, LMO3, GABBR2, SDC3, PPM1N, MSX1, PDGFA, RP11-93O17.2, RP11-113I24.1, MTHFD2P1, SPATA4, KLLN, BCDIN3D, CXCL14, CTD-2062F14.2, EMX2, CHST5, RP4-569D19.5, RAB12, NOVA1, SLC25A48, RP11-628J14.1, EYA1, HMGN1P14, AC006509.7,
GPR85, NEUROD1, CAMK2B, GCM1, LRTM1, CACNA1A, MIXL1, SOX11, CNKSR2, RP11-154D6.2, RP13-93L13.2, RP11-153F5.2, AC006335.10, SLC25A1P2, AC063956.1, AC063956.2, RP11-529J17.5, RP11-17E15.1, CTD-2057D4.2, FXYD6P3, IGHVII-62-1, GS1-388B5.8, RP11-627K11.5, TSPY21P, AC005042.1,
AC006499.9, AC007322.5, AC008622.1, AC008641.1, AC011380.1, AC012363.1, AC016734.1, AC018902.1, AC022210.1, AC026449.1, AC055866.1, AC069499.1, AC073130.2, AC091304.1, AC098784.1, AC104581.1, AC105009.1, AC126407.1, AL049872.1, AL138751.1, AL158839.1, AL356135.1, AP001888.1, CR759815.1, CR847794.1,
CT476828.15, CT476828.7, CT476828.8, CTD-2031P19.4, GU182354.5, GU182358.3, HCG19P, IGHD1-1, IGHD1-14, IGHD1-20, IGHD1-26, IGHD1-7, IGHD1OR15-1A, IGHD1OR15-1B, IGHD2-21, IGHD4-11, IGHD4-17, IGHD4-23, IGHD4-4, IGHD4OR15-4A, IGHD4OR15-4B, IGHD5-12, IGHD5-18, IGHD5-24, IGHD5-5,
IGHD5OR15-5A, IGHD5OR15-5B, IGHD6-13, IGHD6-19, IGHD6-25, IGHD6-6, IGHD7-27, IGHV1OR16-2, IGHVIII-22-2, KRT18P53, NMTRS-TGA3-1, RP1-66C13.2, RP11-145M9.2, RP11-157B13.10, RP11-23E10.5, RP11-324E6.8, RP11-395E19.5, RP11-432M8.4, RP11-435I10.6, RP11-467N20.8, RP11-552E4.4, RP6-166C19.17, RP6-166C19.18, RP6-166C19.20, RP6-166C19.23,
RPL41P5, TRBD1, TRDD1, TRDD2, TRDD3, TSPY16P, USP9YP22, USP9YP24, WI2-1043J20.1, AC087651.1, RP11-483E23.12, RP11-536P16.11, CH17-184J24.5, AC087499.8, RP13-177J6.1, RP13-177J6.2, RP11-507A3.1, CT47A6, RP11-105L10.1, TRAPPC2P9, ELOCP13, RP1-37N7.7, CTD-2579N5.4, RP11-42I10.3, RP11-485B17.12,
CTB-147N14.7, AC137527.2, TSPY18P, TSPY19P, KRTAP9-11P, CYP3A137P, RP5-1193P9.2, RP11-1236K1.11, GU182354.3, DUX4L12, RP4-608O15.3, KRTAP5-14P, CH17-223I5.7, AC010154.2, ELOCP4, RP11-492L8.1, RP11-790L1.3, AL135842.1, RPS27AP14, RP11-568A7.1, KSR1P1, PRAMEF28P, AP000351.4, REXO1L4P, RP6-166C19.12,
RP6-166C19.13, RP6-166C19.15, RP6-166C19.16, RP6-166C19.19, RP6-166C19.21, RP5-1014O16.9, RP11-932O9.3, RP11-564H18.1, RP1-202I21.3, AGPAT5P1, AC007557.5, AC009947.2, PLA2G12AP2, GU182353.5, RP11-160K17.1, RP1-232L24.5, RP11-726G23.8, RP11-167H9.1, RP11-373F14.2, GU182355.5, ELOCP5, RP5-901A4.5, RP11-657G5.2, USP9YP8, RP11-700E23.3,
RP1-138A5.2, RP11-1437A8.7, RP11-23E10.7, CTD-2194M22.1, RP11-75A5.1, GU182352.6, RP11-450H5.4, RP11-144A16.4, RP1-209B9.2, AC004386.3, RP1-107N3.2, RP11-521D12.4, RP13-359K18.1, ELOCP17, RP11-475F14.1, CTC-457E21.7, RP11-14J16.1, ELOCP10, ELOCP34, AC007274.5, OR9G2P, MTND5P22, AC009518.3, RP11-468N14.8, AC008686.1,
RP13-34L8.8, RP11-148O7.2, RP3-393B19.1, RP11-121C1.1, GBP1P1, MTCO3P46, TRIM60P10Y, RP11-37O16.8, RBM22P7, AC006445.1, CRPP1, AL133475.1, TAAR7P, IGHVIII-25-1, RCC2P2, MRPS17P3, SFI1, AC009121.1, HLA-DQB3, WBP1LP5, HMGN1P34, RP5-1021I20.7, CTD-2331H12.9, ELOCP11, ELOCP16,
RP4-667H12.4, RP11-510N19.3, IGHD2OR15-2A, IGHD2OR15-2B, RP11-484M3.5, AC007274.2, DEFB117, RP11-295P22.3, HLA-N, RP11-366N18.2, BTBD9, TSPY24P, RP11-380I20.2, CH17-184J24.3, CH17-184J24.4, CH17-220P3.1, CH17-220P3.2, CH17-220P3.3, GS1-388B5.6, MTND1P1, IGKV3-34, HSPE1P24, REXO1L9P, MEF2AP1, TFAP2C,
RP11-1437A8.2, ARL5AP1, RP11-468N14.7, REXO1L5P, GAPDHP53, RP11-575N15.1, FGF8, RP11-147B8.3, RP11-163O19.3, RP11-370P15.1, MTND4LP3, AC073465.2, RP11-232A1.2, OR5AQ1P, RP4-655L22.5, RP1-302D9.5, RP3-380C13.2, AC010655.1, CYP2C59P, FGFR3P1, CTA-21C21.1, AC053503.2, KRTAP20-1, RP4-562D20.2, PCDHGA10
